Organism: Homo sapiens
Source: Harmonizome
curated annotations of genes with biological processes

DCHS1, NOTCH1, ZFPM1 (mitral valve formation; The developmental process pertaining to the initial formation of the mitral valve from unspecified parts. This process begins with the specific processes that contribute to the appearance of the discrete structure and ends when the structural rudiment is recognizable. (Gene Ontology, GO_0003192))
APOE, PGRMC1, TMEM97 (regulation of lipoprotein transport)
IL1B, MYLK3, TGFB3, TGFBR1 (positive regulation of tight junction disassembly)
MAPK13 (cellular response to anisomycin)
DAO, ELANE, TREM1, TTF2 (neutrophil-mediated killing of gram-negative bacterium)
EP300 (peptidyl-lysine crotonylation)
APOE, LLGL1, NLGN1, SHANK3 (AMPA glutamate receptor clustering)
ALOX15, CD300LF, IL13, IL13RA2, SHPK (cellular response to interleukin-13; Any process that results in a change in state or activity of a cell (in terms of movement, secretion, enzyme production, gene expression, etc.) as a result of an interleukin-13 stimulus. (Gene Ontology, GO_0035963))
GSN, PIAS4, SERPINB13, SFRP4, ZFP36, ZFP36L1 (regulation of keratinocyte apoptotic process; Any process that modulates the frequency, rate or extent of keratinocyte apoptotic process. (Gene Ontology, GO_1902172))
DIS3L2, ESPL1, NCAPH2, TEX14 (mitotic sister chromatid separation; The process in which sister chromatids are physically detached from each other during mitosis. (Gene Ontology, GO_0051306))
GPR88 (motor learning)
WNT7B (cartilage morphogenesis; The process in which the anatomical structures of cartilage are generated and organized. (Gene Ontology, GO_0060536))
INHBA, SHANK3, ZSWIM6 (striatal medium spiny neuron differentiation; The process in which a relatively unspecialized cell acquires specialized features of a medium spiny neuron residing in the striatum. (Gene Ontology, GO_0021773))
MT1X, MT2A, RHEX (response to erythropoietin; Any process that results in a change in state or activity of a cell or an organism (in terms of movement, secretion, enzyme production, gene expression, etc.) as a result of an erythropoietin stimulus. Erythropoietin is a glycoprotein hormone that controls erythropoiesis. (Gene Ontology, GO_0036017))
FXYD1 (negative regulation of protein glutathionylation; Any process that decreases the rate, frequency, or extent of protein glutathionylation. Protein glutathionylation is the protein modification process in which a glutathione molecule is added to a protein amino acid through a disulfide linkage. (Gene Ontology, GO_0010734))
DDX11, FEN1, RAD21 (positive regulation of sister chromatid cohesion; Any process that activates or increases the frequency, rate or extent of sister chromatid cohesion. (Gene Ontology, GO_0045876))
GSDMB, GZMA (cytotoxic T cell pyroptotic cell death)
MAPK13 (cellular response to sorbitol; Any process that results in a change in state or activity of a cell (in terms of movement, secretion, enzyme production, gene expression, etc.) as a result of a sorbitol stimulus. (Gene Ontology, GO_0072709))
MEIOSIN, PLCB1, STRA8 (activation of meiosis; Any process that starts the inactive process of meiosis. (Gene Ontology, GO_0090427))
NT5C2 (purine deoxyribonucleoside monophosphate metabolic process; The chemical reactions and pathways involving purine deoxyribonucleoside monophosphate, a compound consisting of a purine base linked to a deoxyribose sugar esterified with phosphate on the sugar. (Gene Ontology, GO_0009170))
SLC28A2, SLC29A1, SLC29A2, SLC29A3, SLC29A4 (adenosine transport)
APELA, CER1, CRB2, GPC3, MEGF8 (cell migration involved in gastrulation; The migration of individual cells within the blastocyst to help establish the multi-layered body plan of the organism (gastrulation). For example, the migration of cells from the surface to the interior of the embryo (ingression). (Gene Ontology, GO_0042074))
PKD1 (metanephric proximal tubule development; The process whose specific outcome is the progression of the metanephric proximal tubule over time, from its formation to the mature structure. The metanephric proximal tubule is a metanephric nephron tubule that connects Bowman's capsule to the descending thin limb of the loop of Henle in the metanephros. It has a brush border epithelial morphology. (Gene Ontology, GO_0072237))
CYP27B1, GFI1, NAT8, NFKB1, NOSIP (negative regulation of monooxygenase activity; Any process that stops or reduces the activity of a monooxygenase. (Gene Ontology, GO_0032769))
KHK, MAP4K5, SLC26A6, SLC2A5, XBP1 (response to fructose; Any process that results in a change in state or activity of a cell or an organism (in terms of movement, secretion, enzyme production, gene expression, etc.) as a result of a fructose stimulus. (Gene Ontology, GO_0009750))
HAO1, IGF1, PARK7 (glycolate metabolic process; The chemical reactions and pathways involving glycolate, the anion of hydroxyethanoic acid (glycolic acid). (Gene Ontology, GO_0009441))
POU3F3 (DCT cell differentiation; The process in which relatively unspecialized cells acquire specialized structural and/or functional features that characterize the distal convoluted tubule cells of the kidney as it progresses from its formation to the mature state. (Gene Ontology, GO_0072069))
AKR1B10, AKR1C3, SRD5A3 (polyprenol catabolic process; The chemical reactions and pathways resulting in the breakdown of polyprenols, prenols with more than 4 isoprenoid residues, which may be all-trans, or a mixture of cis and trans. (Gene Ontology, GO_0016095))
CELSR3, FZD9, VANGL2, WNT5A (serotonergic neuron axon guidance)
PDCD4, SPRY1, TGFBR3 (epicardium-derived cardiac fibroblast cell development)

Collection: GO Biological Process Annotations 2025
